Compound: Vismodegib
Species: Homo sapiens
Database: DSigDB
Evidence: text mining of abstracts

Genes named with it (3):
- F9 (coagulation factor IX): PMID 23656611, 24857041, 23446297, 24941979, 23725561
- GLI1 (GLI family zinc finger 1): PMID 21610148, 24758269, 23483902, 24163262, 24724627, 21300762
- TACR2 (tachykinin receptor 2): PMID 23656611, 22894666, 24941979, 23370596, 23522708, 23548133
